# tRNA metabolic process

Organism: Mus musculus
Source: miEAA, miRPathDB GO Biological process mature

microRNAs (1):
mmu-miR-874-3p
